Organism: Nakaseomyces glabratus CBS 138
Source: Gene Ontology annotations
Aspect: molecular function
Evidence codes: IEA electronic annotation

Genes annotated directly (3):
- CAGL0I06831g: enables, IEA
- CAGL0K02629g: enables, IEA
- CAGL0K09702g: enables, IEA

Further genes annotated to more specific terms (8):
- YCP4
- CAGL0J09394g
- RFS1
- NOX1
- PST2
- PST3
- CAGL0K05687g
- CAGL0B02431g

GO term: oxidoreductase activity, acting on NAD(P)H
Catalysis of an oxidation-reduction (redox) reaction in which NADH or NADPH acts as a hydrogen or electron donor and reduces a hydrogen or electron acceptor.
Identifier: GO:0016651
Parent terms: is a oxidoreductase activity
Child terms with annotated genes: NADH dehydrogenase activity (1); NADPH dehydrogenase activity (1); oxidoreductase activity, acting on NAD(P)H as acceptor (1); oxidoreductase activity, acting on NAD(P)H, quinone or similar compound as acceptor (4); oxidoreductase activity, acting on NAD(P)H, oxygen as acceptor (1)
